immunodeficiency 72
Homo sapiens, Alliance of Genome Resources disease annotations

A combined immunodeficiency characterized by onset in the first year of life of recurrent infections or systemic inflammation, increased susceptibility to bacterial and viral infections, development of atopy or allergies, hepatosplenomegaly, lymphoproliferation and variable immune cell abnormalities that has material basis in homozygous or compound heterozygous mutation in the NCKAP1L gene on chromosome 12q13.1-q13.2.

Identifier: DOID:0112015
Synonyms: IMD72; immunodeficiency 72 with autoinflammation; immunodeficiency 72 with autoinflammation and lymphoproliferation; NCKAP1L-RELATED CONDITION
Parent terms: is a autosomal recessive disease; is a combined immunodeficiency
Evidence codes: IAGP association of genotype and phenotype

Associated genes (1):
- NCKAP1L (NCK associated protein 1 like): implicated, IAGP
